# UDP-glucosyltransferase activity

Organism: Homo sapiens
Source: Harmonizome dataset GO Molecular Function Annotations 2025
Set type: molecular function
Association: gene-molecular function associations from curated gene annotations
Measurement: association by literature curation

Catalysis of the transfer of a glucosyl group from UDP-glucose to an acceptor molecule. (Gene Ontology, GO_0035251)

Genes (11):
ALG5 GYG1 GYG2 GYS1 GYS2 POGLUT1 POGLUT2 POGLUT3 UGCG UGGT1 UGGT2

Link: http://amigo.geneontology.org/amigo/term/GO:0035251
